Organism: Caenorhabditis elegans
Source: WormEnrichr library Gene Interaction Hubs BioGRID 2018
Set type: interaction partners of the named gene

Genes (10):
- clk-2 (Telomere length regulation protein clk-2)
- sma-6 (Serine/threonine-protein kinase receptor sma-6)
- let-60 (Ras protein let-60)
- sos-1 (Son of sevenless homolog)
- bar-1 (Beta-catenin/armadillo-related protein 1)
- let-23 (Receptor tyrosine-protein kinase let-23;receptor protein-tyrosine kinase)
- daf-2 (Insulin-like receptor subunit beta;Protein kinase domain-containing protein;receptor protein-tyrosine kinase)
- egl-15 (Myoblast growth factor receptor egl-15;receptor protein-tyrosine kinase)
- let-756 (Protein let-756)
- sem-5 (Sex muscle abnormal protein 5)

Gene list: sel-8
